Organism: Homo sapiens
Source: miRecords validated targets

Validated targets (10):
- ZFPM2 (zinc finger protein, FOG family member 2): PMID 20005803
- PTPRD (protein tyrosine phosphatase receptor type D): PMID 20005803
- JAG1 (jagged canonical Notch ligand 1): PMID 21224847
- ZEB1 (zinc finger E-box binding homeobox 1): PMID 18483486, 19502803
- WDR37 (WD repeat domain 37): PMID 20005803
- KLHL20 (kelch like family member 20): PMID 20005803
- BAP1 (BRCA1 associated deubiquitinase 1): PMID 20005803
- ELMO2 (engulfment and cell motility 2): PMID 20005803
- ERRFI1 (ERBB receptor feedback inhibitor 1): PMID 19671845
- ERBIN (erbb2 interacting protein): PMID 20005803

microRNA: hsa-miR-200c
